# KAT2B (lysine acetyltransferase 2B)

Organism: Homo sapiens
Source: TransmiR v3, ChIP-seq

Level 1: binding at a predicted promoter (31):
- hsa-mir-10396a
- hsa-mir-10396b
- hsa-mir-10401
- hsa-mir-12117
- hsa-mir-12128
- hsa-mir-1296
- hsa-mir-3180-1
- hsa-mir-3180-2
- hsa-mir-3180-3
- hsa-mir-3180-4
- hsa-mir-3648-1
- hsa-mir-3648-2
- hsa-mir-3677
- hsa-mir-4685
- hsa-mir-4699
- hsa-mir-4712
- hsa-mir-5584
- hsa-mir-6073
- hsa-mir-632
- hsa-mir-6511a-1
- hsa-mir-6511a-2
- hsa-mir-6724-1
- hsa-mir-6724-2
- hsa-mir-6724-3
- hsa-mir-6770-1
- hsa-mir-6770-2
- hsa-mir-6770-3
- hsa-mir-6840
- hsa-mir-6871
- hsa-mir-6886
- hsa-mir-940

Level 2: binding at a promoter supported by high-throughput data (8):
- hsa-mir-6832
- hsa-mir-548d-1
- hsa-mir-4461
- hsa-mir-7111
- hsa-mir-6850
- hsa-mir-590
- hsa-mir-1256
- hsa-mir-4485
